Organism: Rattus norvegicus
Source: Gene Ontology annotations
Aspect: molecular function
Evidence codes: IDA direct assay; IEA electronic annotation; ISO sequence orthology

Genes annotated directly (3):
- Adra2a (adrenoceptor alpha 2A): enables, ISO
- Arrb1 (arrestin, beta 1): enables, IDA PMID:18523139; IEA
- Arrb2 (arrestin, beta 2): enables, IDA PMID:18523139; IEA

GO term: alpha-1B adrenergic receptor binding
Binding to an alpha-1B adrenergic receptor.
Identifier: GO:0031692
Parent terms: is a adrenergic receptor binding
